# Liver Neoplasms, Experimental (part 1 of 3)

Organism: Homo sapiens
Source: Harmonizome dataset CTD Gene-Disease Associations
Set type: disease
Association: gene-disease associations by manual literature curation
Measurement: association by literature curation

Genes (7196):
MIR505, MIR409, BCL2, PPAT, GLUL, MIR331, MIR125A, CYP3A5, FOXM1, ENO2, MIR339, CCNDBP1, APOC2, MIR212, BCL2L1, KRAS, F12, MIR18A, MIR186, MIR183, CYP1A2, RB1, MIR34A, MIR340, MIR10A,
MIR151A, TGFA, H19, MFGE8, ALAS2, MIR429, MIR221, MET, MIR181D, MIR181C, MIR98, MIR99B, RGN, MIR335, MIR338, TNFRSF10B, MIR483, SQLE, TK1, RRAS2, GSTP1, HRAS, AFP, MIR301A, RBMY1A1,
TP53, GRP, MIR671, MIR206, CD63, SPP1, MIR195, TSC22D1, CA3, CXCL9, CTNNB1, PML, APOA4, GJB1, MIR92B, HGF, MIR539, MIR760, CYP2E1, MPEG1, MIR30E, MIR30D, MIR30A, MIR30B, MIR300,
CDH1, MIR598, SOX4, MIRLET7D, MIRLET7E, MIRLET7B, MIRLET7I, MIR383, MIR145, MIR26B, MIR26A1, MIR652, CYP2F1, MIR200B, NR1I3, TEK, MIR196B, SOCS1, KDR, MYC, MIR708, CYP2C8, MIR324, PCNA, CYP1A1,
CDKN1A, CCND1, JUN, POR, BAX, CAT, NQO1, EPHX1, CASP3, TNF, ALDH1A1, ABCC3, CYP1B1, CCNB1, GSTA2, HMOX1, FOS, GSTM1, CCNG1, MDM2, MKI67, IL1B, GADD45A, FN1, NFKB1,
CYP3A4, CDK1, GSTM3, HSPB1, SOD1, HSPE1, TGFB1, IL6, EGR1, MGMT, GSR, RELA, EGFR, CYP2B6, PTGS2, HPRT1, CASP9, COL1A1, IFNG, TOP2A, ESR1, MAPK1, IGF1, VEGFA, SCD,
NR1I2, ABCC2, UGT1A6, GADD45B, GSTM2, GSTT1, TIMP1, KRT8, CDK4, STMN1, CDC20, GSTA3, GJA1, ALB, NFE2L2, CCNA2, NOS2, LPL, GPX2, IGFBP1, CD36, HMGCS1, GPX1, MAPK8, ATF3,
PDIA3, PPARA, HSPA1A, CYP4A11, PPARG, MAPK3, SULT1A1, AR, AHR, CASP8, EHHADH, ACADL, HSPA5, AKR7A3, NFKBIA, SREBF1, COL1A2, FAS, UBE2C, ODC1, DDIT3, G6PC1, ME1, GSTA5, VCAM1,
CDKN1B, HSPH1, G0S2, PAPSS2, MMP2, CCL2, TRIB3, ACOX1, BTG2, APP, CYP7B1, MMP9, AKT1, XDH, VIM, GSTA4, SOD2, FASN, GSTA1, CTSD, PCK1, ANGPTL4, OAT, CCNE1, ABCB1,
GDF15, ALDH2, BIRC5, BAD, EGF, GCLC, ID2, INSIG1, CYP3A7, GPT, UGT2B17, FDPS, KRT18, APEX1, ACOT1, TXNRD1, CBR1, SPAG5, LGALS3, FABP4, CDKN2A, ENC1, CXCL10, PTTG1, FMO1,
CDK2, NUPR1, IGFBP3, ACSL1, EPCAM, MAPK14, CYP7A1, CXCL12, LDHA, IL10, CCNB2, SDC2, ABCB4, UGT1A1, GSTM4, PDK4, SLC3A2, EPHX2, HMGCR, NR3C1, RARB, TFRC, SLC2A1, GGT1, ALPL,
CES2, APOB, CCN2, ACTA2, ACO1, APOA1, RRM2, DNMT1, E2F1, DECR1, S100A8, SLC10A1, CEBPB, CEBPA, NDRG1, MT1A, SLC27A2, DUSP6, HAL, CDH2, CYP26A1, RXRA, CDKN1C, THRSP, GCK,
H2AX, DUSP1, IGFBP2, STAT3, CCN1, GSK3B, CTSB, LEP, PSMB3, PKLR, NUSAP1, CHEK1, TPM1, CYCS, SULT2A1, PARP1, CPT1A, ECI1, HSD17B4, CD14, CISH, IFRD1, ID3, GADD45G, SULT1E1,
DDIT4, MSMO1, SERPINE1, DPYD, TMSB10, BID, GSS, C1S, FABP1, ABCG5, PTEN, CYP8B1, CPT1B, CDKN3, ASNS, PAH, IL1A, IER3, PRC1, STAT1, SRXN1, ALAS1, CLU, TNFSF10, FKBP5,
CREM, HMGB2, ACTB, CCT3, NEDD9, CCL5, FDFT1, TYMS, ALDOA, TGFB2, SLC2A2, HSPA8, GULOP, IL4, IGF1R, DNAJB4, CITED2, DNAJB9, RAF1, PPARGC1A, S100A10, JUNB, LGALS1, DUT, GAPDH,
BDH1, MCM6, CXCL8, HSP90AA1, HSP90AB1, GOT1, KIF20A, CD9, CCND2, SULT1C2, CFLAR, SDS, PEX11A, PROM1, RPSA, HSPA9, AURKB, RHOB, ACLY, TGFBR2, ARG1, FASLG, CCND3, SP1, SERPINA7,
HMGCS2, PGD, ABCC4, ENPP2, COL18A1, ESR2, COL3A1, SESN2, BTG1, DNMT3A, HAO2, HDC, ACSL5, RARA, EIF4EBP1, TIMP2, PDCD4, NPM1, MSH2, PAICS, MMP3, HSPD1, FBP1, JAK1, CXCL1,
ANXA5, ABCG2, APOE, PC, VNN1, BLVRB, ID1, XBP1, ADH4, VLDLR, ICAM1, UGDH, TAT, HSD17B2, ANXA3, PLK1, PSMC5, CYB5A, CDC34, SLC6A6, PLK2, RRM2B, BHMT, LGALS8, NAP1L1,
KRT23, CYP17A1, NR4A1, MAD2L1, ELOVL6, CLDN1, APAF1, HBB, ANXA2, HSP90B1, STAR, RPL23, ECH1, PRDX2, PSMB5, RRM1, UBC, CENPE, ABCA1, PSAT1, MAP2K6, PTP4A1, GPAM, NOX4, LSS,
SPARC, CRYAB, CYP51A1, DPP4, NRP1, WEE1, ABCC1, CYB5R3, SRM, MCM5, CFB, BCL6, KRT19, FGF21, SRC, AURKA, SLC40A1, GPX4, PSMA4, TXNIP, MAPT, CALR, CAPN2, PLTP, ATP2A2,
NRG1, RGS16, GHR, INMT, IL2, RACGAP1, PLPP3, MAPK9, PSMD1, SCARB1, GFRA1, RAD51, HTATIP2, HTRA1, CD44, HSPA1B, BRCA1, HNF4A, BAK1, EDN1, LDHB, IL18, THBS1, DBI, MTOR,
BIRC3, GCLM, GLRX, IGFALS, KLF6, CASP7, CTSS, CX3CL1, RPL6, DDAH1, TNFRSF1A, TGM2, DGAT2, DCN, CP, ENO1, TFF1, LHB, KIF2C, PDIA4, FABP3, MCL1, CENPA, LCN2, IRS1,
EEF1G, MAP2K1, CDKN2B, RAN, HERPUD1, FAM107B, HADHB, DMGDH, RXRG, CDO1, ACAT1, IDI1, DNAJB1, BNIP3, PRLR, HSD3B1, CAV1, APCS, DNAJC3, PPP1R15A, CCNE2, ACAA2, TMPO, GSTM5, CBS,
LY6D, CYP4B1, FMO5, PON1, CTSL, FADS2, TAP1, MGST3, ZWINT, HIF1A, RAD51AP1, CSTB, FOXO3, NR1D1, ADH1A, ZMAT3, ATP6V1A, IL1R1, DHRS3, KIF23, CTSE, IRF1, SGK1, TXNL1, ACOX2,
FKBP4, P4HB, GMNN, AGT, CD74, FTH1, ITIH3, RPS15A, KEAP1, SLC7A11, ARRDC3, PNPLA2, PLSCR1, CRP, XRCC5, ACACB, CDCA8, RTN4, ACOT2, ATP5F1B, CASP2, THRA, ACADM, STIP1, ABCC6,
LIPC, PHLDA3, IGF2, ATF4, PIM1, NAT8, ACADS, EEF2, MAP1LC3B, ASS1, MMP1, ADIPOQ, COQ8A, NR1D2, NOS3, DBP, BIK, HSD11B1, SRD5A1, PHLDA1, RAD50, MPO, INHBA, DDC, CDCA3,
ECT2, OGG1, TF, PMAIP1, SLC22A5, CCNG2, HSPA4L, LPIN1, AGXT, SERINC3, SLC16A1, UCP2, NDRG2, TIMM10B, IGFBP4, GJB2, SOCS3, TXN, FOSL1, PSMB4, RSAD2, SMAD2, TSPAN8, PSMA5, GPAT3,
BSG, NR1H4, MCM7, GSN, PRKCA, CKS1B, INSIG2, ADD3, GSTT2, IRS2, NREP, ATP5F1A, LBP, SELENOP, HACL1, GLS2, TTR, PIR, LOX, CDC6, CCT2, EEF1A1, SLC38A2, ACAT2, GBP2,
FBXO30, XIAP, USP18, PNRC1, PTGS1, MAP2K3, TFPI, PDK1, CXCL2, APOA5, LEPR, LITAF, HPGD, ALDH3A1, SMC2, AK4, OSGIN1, TUBB, HSPB8, ANXA1, SERPINA6, GPD2, RNASE4, RASD1, XRCC3,
CREB1, SLC25A30, BTF3, OPLAH, PF4, MAFF, POLE2, ATF5, RPS3A, DUSP8, BTG3, YWHAG, NME1, TNFRSF12A, GPX3, EMP1, FADS1, CENPF, C6, CASP6, ORM2, SHCBP1, AKR1D1, FLT1, CASP4,
EGLN3, TTK, XRCC1, MMP7, HSF1, TGFB3, TMEM97, OTC, PSMC3, ALCAM, SQSTM1, BBC3, CLK1, FEN1, ALAD, SDHA, F7, PEMT, CYBA, KIF22, SUCLG1, FGB, CYP19A1, PSMB1, CES3,
RORA, IKBKB, CHUK, EZR, NT5DC2, RPS27L, CXCR4, MTHFD2, CIDEA, AP3S1, PPARGC1B, ORM1, GATA3, IGFBP5, NR0B2, GRPEL1, HSPA4, ACADVL, NFIL3, MAP2K2, RPS18, RPL17, KLF2, AOX1, ISG15,
MYBBP1A, F2, CREBBP, PHGDH, HP, RBP1, PER2, SERPINH1, KLF10, HADH, ACHE, BMAL1, FOXQ1, GBE1, SLC25A4, GNMT, SFN, EIF5, MVD, MCM4, NCF2, PRKD3, TSKU, BAAT, UGP2,
NAMPT, RPS6, NHERF1, PPP2CA, TRIP13, FMO3, RAMP1, C9, LY6E, CCNF, KIF11, SESN1, CES1, ABHD14B, S1PR1, SLC7A5, MAP3K5, TKT, HMMR, PSMC1, PROC, MGST1, SLC27A1, PLD1, A2M,
ERP29, CRAT, GSTK1, EFNA1, DNAJA1, SLC37A4, FABP5, CSRP2, CHEK2, SLC2A4, RGS2, RUNX2, CTSC, UGCG, COL6A3, LIFR, CDC25C, TOR3A, ABCB11, CSF2, MMP14, PHLDA2, TUBB6, NFIB, UNC5B,
SOAT1, RPS3, CA2, ITGB1, PCK2, TNC, TNFRSF21, TCF19, MAT1A, SLCO2B1, MAT2A, UBD, DGAT1, SPC25, CASP12, DSP, DSC2, ST3GAL5, TP53INP1, KLF5, CDC25B, SELENBP1, CTH, PSMA1, PSMC4,
RBBP4, AREG, BMP2, SNCA, GCHFR, MKNK2, PTMS, TBL1XR1, S100A6, S100A13, POLD4, ST6GAL1, NOLC1, TFF3, BDNF, F3, WNT4, NEK2, SLC20A1, PLA1A, HSD17B6, TIMELESS, ACACA, XPC, SMAD1,
ALDH7A1, ANLN, CCL3, HNRNPAB, COX6C, PSMA7, RPL15, LPIN2, HELLS, PLIN2, BCL2L11, PRDX1, PSMA2, PSRC1, PTPRF, DMBT1, AGR2, MBL2, IDE, CKS2, PLA2G7, CLDN4, ACSL3, PSMA6, SLC17A2,
SERPINA3, NCAPG, ABCD3, CALM1, INHBE, THNSL2, GRB14, NRIP1, ASPM, PPARD, GSTO1, IDH1, MCM3, NR1H3, ITPR1, ALDH1B1, TALDO1, SFPQ, ATM, PLA2G12A, ARRDC2, SLC25A47, PZP, ATP6V1D, RETSAT,
MCM2, GUSB, MT2A, BCL6B, VASN, F5, CFH, PLK3, DUSP10, NFIA, CDKN2C, COX5A, PSMD12, DCXR, ENTPD5, CDH13, H2AZ1, SORL1, BGN, RIDA, RRS1, EIF2S1, DIO2, SLC22A1, PBK,
RND1, BRCA2, IFIT1, BMP5, SERPINF2, PCSK5, PLS3, SPON2, FST, PIGA, GAS1, MXD1, SERPINE2, NUCLEOLIN, ACY1, GRINA, APRT, SNX10, EIF2S2, LDLR, ACO2, BUB1B, CPT2, SDC4, TMSB4X,
RFC4, IHH, CROT, TPD52, IVNS1ABP, PKM, MAOA, GCGR, HMGN1, DAD1, CDV3, SLC6A13, ATP5IF1, TNFRSF11B, AIFM1, SERPINB2, FGG, TAGLN, AQP1, CFI, YWHAB, PSMC2, NSDHL, DIO1, SMAD3,
CXCL5, UNG, RAPGEF4, BMF, HSDL2, ABCG8, RPS24, RPS19, PRKCD, KLF9, ADM, FSHB, CASP1, CYP2C9, GPD1, SHC1, HNRNPU, SP3, HNRNPDL, APOC1, CD59, LGALS3BP, TRAF2, PLK4, IMPACT,
PRL, PLAU, EIF4E, CCN4, PYGL, IFIT3, TNS1, HAMP, TPM3, STEAP4, E2F3, TNNC1, HDAC1, CKB, TP53INP2, RPL22L1, CIRBP, HADHA, ACSL4, NCOA1, KLF4, SLC1A2, HSPA2, PLG, BDH2,
EIF3C, NDUFA5, ACAA1, LMCD1, PDZK1, FBLN1, CLDN3, SLC45A3, RASSF1, GPT2, CRIP2, CMBL, SPSB1, PRNP, IL33R, AKAP12, IL5, COL4A1, SOCS2, CPD, CD3D, TRAF3, TM4SF4, TARS1, TH,
G6PD, CDCA7, QSOX1, CCNC, APOC3, RND3, ETS1, IRF7, MYLK, FABP2, NUCB2, C3, IL12B, AKR1B10, CDK6, ARG2, HNMT, DKC1, ALDH1L1, CAD, ENPEP, SLC29A1, NECTIN3, PIGR, RPL10A,
AGTR1, CCL20, PDGFRB, UGT1A9, FGA, PRDX6, DHCR7, PSMB9, CDT1, EFNB2, CEBPD, BUB1, PMP22, KPNA2, RBP4, MAF, DSG2, ICA1, PPM1K, ASAH1, AVPR1A, FGF2, MBD1, CFD, BMP7,
PON2, GAMT, MAP2K4, INHBB, NFIX, ATP1B3, KPNB1, CHORDC1, TNFAIP3, MSH6, CLYBL, FOXA3, MPDZ, INSR, SLC38A4, DDX21, CRYL1, LMAN1, PRKCE, ATP1B1, ZFP36L1, NOL3, CD47, NFKB2, AQP9,
ACTG1, MYB, MAOB, SLCO2A1, TIMP3, CD8A, VTN, SLCO1B3, EIF4A2, PTN, BGLAP, SLC1A4, PSMD4, PFKFB1, CRIM1, PHYH, BAMBI, ANG, RELB, ANXA4, DHCR24, ALDH3A2, ECE1, GLUD1, MYBL2,
AQP3, CR1L, ZNF354A, PLIN5, INHBC, CDH17, ANP32E, MMP13, EI24, KLKB1, BLNK, SEPHS2, SLC4A4, CDCA5, AHSG, TDO2, SAA3P, VCP, LAMA5, TSPO, SERPINA1, TIPARP, PRKCZ, LRP1, PTPN21,
KIF3A, S100A11, GFAP, FGFR2, UHRF1, DYNLL1, CHKA, PAFAH1B1, ASPH, IER5, PRMT1, EVI2A, RPL3, SLC13A2, MMD, SCPEP1, NNMT, PFKP, IKBKG, LIG1, MCM10, NAT2, NFKBIB, FYN, TRIP12,
NDUFB2, SLC23A1, ZDHHC2, FILIP1L, LACTB2, TLR2, FKBP11, SLC7A2, FHIT, MELK, H1-0, CEACAM1, TUBA1A, PDIA6, ATP5PO, RHEB, CACYBP, SGO1, PERP, STK17B, DLC1, CYP11A1, HSD3B2, S100A16, MRPS25,
FHL2, FHL1, PPP1R3C, ANPEP, UPP1, SLC22A7, ABCC5, ERBB3, GRB10, USP2, ITIH2, ZFAND5, GIPC2, SEC61A1, RPS27, NR2F6, GYS2, S100A9, FCGR2A, RPL10, UBA5, IL11, ABCG1, ETS2, WNT5A,
GAS6, DUSP5, PRSS8, MYO1B, ASF1B, LRAT, NET1, MPG, MDM4, LRG1, ZEB2, DDIT4L, ST3GAL1, CPN1, VEGFB, HEXA, ACOT4, PCCA, PCSK9, IER2, CPS1, COMT, RASA2, TUBA1C, SLC2A5,
CGRRF1, MRPL49, CLPX, STRBP, ASGR2, PLIN4, PI4K2B, HBEGF, TSHR, TPP1, NDUFS1, IGF2R, ROCK1, PRIM1, WARS1, TFDP1, KYNU, POLA1, AKAP9, MYH10, PGF, ELOVL5, PPP3CA, ASGR1, RPL32,
UCK2, JAG1, IL1RN, PEBP1, HPX, LMNA, KRT5, DHRS4, CYP2A6, PER1, LCAT, GATA6, DCT, PFKM, CSNK2A2, EIF1, ETFB, TM4SF1, APLP2, MARCKS, MMP12, VDAC1, ADSS2, UPP2, FASTKD4,
APOBEC1, RPS27A, FGF1, ACOT12, HECTD1, TSPAN3, YBX3, ABHD5, MAPRE1, BZW1, CPE, MTTP, CD38, ZFP36, GPC1, CAV2, CSAD, HIGD1A, IVD, DAP, ADA, GEM, TGM1, SERPINF1, POSTN,
GNAI1, PRKCB, RANGAP1, UBQLN1, MOGAT1, GCKR, RAB30, NIT1, CYP2C18, EMP3, PSMB10, CHAF1B, RBPMS, F10, FCGR2B, NKAIN1, SCD5, HSD17B7, FGFR4, SKIC8, PNLIPRP1, EPO, CBR3, CPEB2, ABLIM1,
KCTD12, AADAT, TMED2, CPQ, REEP6, NUDT1, CABLES1, GSPT1, PROX1, NBN, AMACR, NME2, PDLIM1, GDA, MTSS1, PGRMC1, PALLD, TPI1, SLC25A20, APOA2, SLC14A2, MR1, PURA, CCL21, ARNT,
CYP2D6, ISYNA1, LOXL1, CEP55, WSB1, TES, PTPRD, PAK1, GLA, FAH, DLGAP5, H1-2, NR2F2, SPTLC2, SGK2, WWTR1, SQOR, SUCLG2, DES, PSPC1, NRBP2, AFM, ENPP5, DARS1, ABHD1,
PRPS2, MYO1D, DNAJC2, PCCB, SMAD7, TFAM, SERPINB5, DST, HDAC2, PRKACA, ENPP1, EIF4A1, C1QBP, APOH, ECM1, NOP56, NUDT7, PRKAB1, RRAS, ENPP3, SACS, RPS8, ELOVL3, ETFDH, PECAM1,
PLCB1, DIABLO, PLOD2, ECHS1, XPA, BCAT1, AS3MT, CYP2C19, SLC34A2, ANXA6, ATP8B1, CSRP3, AMBP, CYP2S1, SULT1B1, THRB, EGR2, MRAP, KRT4, NEK4, DDX39A, TOP1, EBNA1BP2, SC5D, PGAM1,
COX4I1, RNASEH2A, SIAH2, P2RX4, SLC19A2, CRELD2, TJP1, CCL7, TSHB, AIF1, CDH11, OLFML3, H3-3B, SORT1, IFIT2, ZBTB16, VEGFC, AKT2, ADRB3, PDGFA, CD8B, ANKH, HES1, BECN1, SIRT1,
XRCC6, BBOX1, ADAM9, MMUT, KNSTRN, OLFM1, RPN2, GCNT3, SDHC, MAP3K4, CLOCK, CTSH, BACH1, TNFAIP2, ESRRA, SOX17, CCN5, TUBA4A, FOXO1, TSC22D3, ATP2B1, OLFML1, GRPEL2, SKP2, GPNMB,
JUND, MTUS1, TST, NCAPH, ELF3, HNRNPA1, CBX5, RARRES1, PLAAT3, RPS7, AKR1A1, PTK2B, BAIAP2, MAN2B1, FXYD1, TUBB4B, ENAH, MC1R, SH3BP5, THBD, YWHAZ, KIT, SLC1A5, MT1G, TOB1,
B2M, ACSM5, A1BG, PCTP, BMP1, CA12, SFXN1, UQCRC2, CAPRIN1, ATP2B2, ASB13, TTC39C, ADAMTS2, LYSMD2, CUL5, FKBP3, TGFBR1, SAT1, SDC1, BEX3, PAQR9, PKIB, ARL4A, DDX6, PLPP2,
FAM13A, GNB1, UGT1A7, DAPK1, IL6ST, ACSS2, COL6A2, NASP, HNRNPK, EPS8, ACTA1, AKR1C1, NUF2, COL5A2, FBXO5, CDC42, CSF1, RPL7A, TMED3, RGS12, NKTR, POLG2, GALK1, MYO1E, PPP1R2,
HGD, NCALD, KLF13, E2F8, GLS, NOTCH1, GCNT2, PCSK6, MAP4K4, CLCN4, SERPINA12, FMNL2, MASP1, SULF2, ATRX, ALDH6A1, LYZ, XPO1, DHRS9, H2BC21, PABPC1, CYP26B1, PVR, UBE2T, MLH1,
SAA1, NDC80, FGF7, RPL4, PRODH2, OXR1, CREB3L3, HMGB1, SLC39A8, ERRFI1, RFC5, UBB, DLAT, RPLP0, SERPINA4, RDH16, TTC7B, GALM, CTPS1, HMGN2, GPLD1, MACF1, IKBKE, GNL3, SERP1,
GJA4, CRYM, ATG7, PLAUR, ERBB2, VWF, GSTZ1, TFPI2, GAS2L3, EEIG1, TNKS2, ARL3, TMBIM1, FABP6, DEPTOR, APH1B, DCK, SLC13A3, LSP1, SLC11A2, PTGDS, TERT, TDG, HPD, ANGPTL2,
PFN1, CSTF3, CENPK, CENPU, FNDC3B, ACP3, BMP4, HIPK2, PNP, KRT17, TACC3, S100G, HNRNPH1, LXN, GAL, SEC61G, LYAR, CHCHD6, RELN, MGST2, LIMK1, RFC3, BANF1, PTPRS, CXCL14,
ECI2, PACSIN2, CYP4F8, DHFR, RHBG, DNAJA4, SARDH, ARHGAP18, DLK1, HMBS, PRDX4, RHOC, ADH7, RPL13, ZBTB20, HNRNPA2B1, BNIP3L, S100A4, FUBP1, PLEKHF1, ACADSB, PALMD, FTCD, SON, ALDH4A1,
SMOC1, CRY1, ACOT7, FAR1, MORF4L2, NDUFV1, TNFRSF11A, HOXA1, VHL, RBL1, PLA2G2A, HK2, SPHK1, STC2, ADAMTS1, SOX9, DYNLT3, UBL3, RAD1, RBKS, POLE4, CDC45, BHLHE40, ABAT, ENO3,
KLHL24, SLC25A25, MAFK, SMC4, TUBB2B, PSMB7, CD52, PLAA, RPA1, CLCA1, SMO, LIMA1, FGL1, DTYMK, PPM1B, WDR75, NOP58, PLCG2, ARL6IP1, TENM3, CDK16, EHD3, UGT1A3, AKR1C3, DNMT3B,
PANK1, ADIPOR2, TRIB1, MDH1, CD24, DNAJB6, IFITM1, ANGPT2, ESPL1, TNFRSF1B, EP300, CTSA, AMFR, NRG4, CDC73, CELA1, PIGP, BYSL, CELA2A, RPS6KB1, MAP4, DMAC2L, TOMM20, SDCBP, HES6,
CD48, RSRP1, PNPLA3, RCAN2, MGP, PDGFRA, DKK1, TGFBI, GLO1, ANKRD1, CDC37, RBM24, RETREG1, EHD4, RBBP7, SEC63, ITGAV, LAMC2, VCAN, PFN2, MAPK6, RORC, SET, IL1R2, APOC4,
PRELID2, VCL, C1QB, DDX24, NIPAL2, C4BPB, LHX6, PRMT7, HABP2, NDUFC2, C2CD2, COMMD3, LEAP2, TNFSF11, APBB2, SMTN, CRYAA, COL15A1, SERPINA10, RNF13, ZNF385A, EMP2, GART, PRF1, ITIH4,
CCPG1, ABCC9, TRAP1, GTSE1, FOXP1, DLD, GRB2, SELE, ZEB1, GRN, TGIF1, NCF1, IL13, SLC31A1, NT5E, NES, HSD17B3, CKAP2, TRADD, DCLK1, IFI44, ALDH18A1, EIF3A, CRK, ETFA,
FSCN1, PSMC6, FDX1, PON3, FIGNL1, DTL, GZMA, MTARC1, MRPS18B, EXOSC8, LTBP4, ARHGAP5, BCKDHA, ELOVL1, SEC62, PLCL1, IRAG2, GALNT2, FEM1C, POLR1H, COPG1, PAFAH2, FMO4, BAG3, LTF,
MT-CO1, HSD11B2, PROS1, FOLR1, RBL2, STRAP, MBP, ADAMTSL4, PSMB8, ITGB5, SFRP2, SDF2L1, MT1E, SHH, TCP1, TNFRSF19, PLAT, GNA13, RPA2, ABHD4, GPRC5A, SPRR1A, HBA1, ABCC8, CLDN7,
PSMC3IP, CADM1, GCH1, F2R, ITGA6, TYMP, ZFAND2A, IGFBP6, RPL8, CDC27, TFR2, DEFB1, RTKN, IL12A, PAM, CRABP2, FOXA2, CYBB, NUS1, VIL1, C4BPA, SH3YL1, AMPD2, RCL1, ACP5,
WWOX, YWHAH, AQP7, HSD17B12, CCN3, DLG1, NFIC, JAK2, CAMK2B, SMOX, MAP3K12, DACT2, PRPS1, SLBP, PRKAB2, RIT1, PICALM, TFF2, FADD, TNFAIP6, MGLL, C8G, HOOK3, TAF5, CALM2,
SMPD1, BASP1, LPO, ANK3, NAB2, ARHGDIB, NPPB, ADAM17, SOD3, ATR, TCF4, CHAC1, CHCHD3, TCEAL9, BUB3, AHCTF1, KLF3, NCKAP1, DPYS, SRSF7, UGT2A3, EPHA1, PDE2A, KRT13, FETUB,
ST14, ATP6AP2, BMI1, EREG, OPTN, STOM, DDB2, ANKRD37, SHMT2, KAT2B, LIPG, ATP5MC1, GH1, IL33, MVP, MECP2, INS, ITGA2, AXL, TPX2, LIPE, ID4, INCENP, FSTL1, ARL6IP5,
CCT5, APLN, PPHLN1, NRBF2, MLLT6, PANX2, SULT1D1P, FTL, PPA2, CRADD, DYNLL2, AGXT2, PXMP4, TAF9, MXD4, NSFL1C, RDH10, GTPBP4, HIBADH, PLEC, AACS, MYBL1, PTPRE, GPHN, DECR2,
PRPSAP1, HLA-A, LMNB1, PGR, CYP24A1, BCL3, ACTC1, NCAM1, RUNX1, IFNGR1, RGS3, WFDC2, CTNNA1, SHMT1, ESD, SPON1, MRC1, PRODH, CELF2, RAD23B, SLC25A10, PDPK1, CADPS2, RABGGTB, NEK6,
TIPIN, TAF1D, KITLG, RAB3D, SLPI, LTB, ALG2, ANAPC5, THYN1, MYADM, GLG1, GP1BB, FZD8, REEP3, MIDN, TAOK3, PHB2, PKMYT1, HYAL1, NTF3, PTGER4, AOC1, SIRPA, ANP32A, DIO3,
B4GALNT1, SEC14L4, SIK2, ATP11C, TRMT61A, IL15RA, MRPL2, EID3, AMY2A, CLDN15, SCP2, ERCC1, N4BP2L1, CD53, DHX9, SLC51B, PSEN2, MYL2, MAP1LC3A, ESM1, RNPEP, EDNRB, PDK2, NPC2, ERCC5,
NCAPG2, NOCT, PDLIM7, NGF, ATL2, UQCR11, NXF1, CD37, ATOX1, SNTG2, ASPG, CHTF18, AGTRAP, IRF5, PGLYRP1, NEBL, EIF3J, TIMM21, NAT1, UBA52, SSR3, EXOSC2, CCNH, CDC25A, GALE,
MID1IP1, CD151, CYLD, SLC25A3, NRTN, TOPBP1, FABP7, ZFP36L2, UMPS, RABGEF1, RNF125, CDK20, CLEC4F, TMED7, DCAKD, BRAP, SETD4, NDUFB7, GLYAT, TMT1B, RBBP9, COX6B2, PPIL3, BCL2A1, IL15,
SNRPD1, PBLD, PSMD14, TCEA3, PDCD2, RHBDF2, SURF4, LGALS9, RECQL, WSB2, PLEKHB1, MEG3, MFSD2A, ACP1, TSPAN4, RPS4X, CD40, ITGB6, FUS, HSD17B10, CALD1, KIF15, KIF20B, GREB1, GINS2,
FMO2, JPT1, GGH, ETV4, CSE1L, MTHFD1L, PKP2, GAS5, SAA2, PPM1A, PPP2R2A, SIGMAR1, PPL, PA2G4, POLD1, MDK, CYFIP2, C8B, DKK3, CSF2RB, ATP5F1E, SCGB1A1, PLP2, NISCH, CCT6A,
CGREF1, PELI1, KCTD9, ACSM2A, FOXN3, SLC17A1, LSM4, USP10, PRUNE1, RPIA, REV1, LONP2, ABCD2, SDHD, CAPZB, ALDH8A1, RNF43, DNAJC9, RPS14, CDC37L1, ATRN, NCOA2, CCL11, LAMB3, ACKR3,
P4HA1, PGK1, POU5F1, MRPS6, FANCA, AFF4, USP14, CREG1, UBE2L6, ERCC6L, IMPDH2, NCAPD2, RHOA, PTK2, PDXK, LAMP2, SLC16A6, GTF2H5, SCNN1A, SYNPO, ZFPM1, RAD51B, ZBP1, GMDS, UQCRB,
TCF7, SRPRB, SLC26A1, FRMD6, DNAJC15, CHDH, RNPS1, HNF4G, TLE2, FPGS, MRPL9, CDC50A, PLA2G6, HSD17B11, SKAP2, IREB2, TRAF4, FBLN2, RPL27A, CBLB, TCF7L2, RBBP8, PRKCH, RANBP1, NFKBIZ,
ALOX5AP, FKBP1A, FAT1, PROCR, AHCY, PRKAA2, ISG20, LRRFIP2, GTF2E2, ETHE1, SSX2IP, FXR1, PPID, ABCB6, CHCHD10, TBK1, KPNA4, PMS2, JAM2, KHK, MYO10, ANKRD11, TENT5C, RPL41, HAT1,
SLC22A8, PSMB6, GSDME, RIPK2, GNE, GARS1, ASL, RHOU, SNAI2, EIF4G2, TMT1A, ACTG2, CSRP1, COL7A1, MTHFD1, PIK3CA, ABI2, ATXN10, MYCN, MEIG1, TMEM184C, SNAI1, HEXB, AKAP8, GATA4,
SH3BP2, ERCC2, NRAS, SERPING1, GLRX3, RAP1GAP, TUBA8, ME3, NPAS2, UROD, FARSB, TIMM9, CISD1, NDUFS8, PTER, PTPRJ, AGL, FAM162A, FRMD4B, ITGA3, CAMK2N1, RAB14, PTPRK, RDX, POMC,
PHB1, PTCH1, ELN, MALAT1, PTGER2, PTPRC, NLE1, PDXDC1, TBC1D2B, SLC5A9, GAPVD1, ANAPC11, UGT2B7, NCOR1, CH25H, SCARB2, RBBP6, SRSF5, CASP10, POU2F1, SLC25A5, MCCC1, DEXI, FGFR1OP2, NFX1

Link: http://ctdbase.org/detail.go?type=disease&acc=MESH:D008114
